# IMP salvage

Organism: Macaca mulatta
Source: Gene Ontology annotations
Aspect: biological process
Evidence codes: IBA biological aspect of ancestor; IEA electronic annotation

Any process which produces inosine monophosphate from derivatives of it, without de novo synthesis.

Genes annotated directly (1):
- HPRT1 (hypoxanthine phosphoribosyltransferase 1): involved in, IEA; IBA

Genes annotated directly: involved in, IEA (4):
AMPD1, AMPD2, AMPD3, PRTFDC1

Identifier: GO:0032264
Parent terms: is a IMP biosynthetic process; is a purine ribonucleotide salvage
